Organism: Homo sapiens
Source: Enrichr library ClinVar 2025
Set type: genes associated with a disease
Resource: https://www.ncbi.nlm.nih.gov/clinvar/

Genes (11):
- APCDD1 (APC down-regulated 1)
- CDH15 (cadherin 15)
- CDSN (corneodesmosin)
- DSG4 (desmoglein 4)
- EPS8L3 (EPS8 signaling adaptor L3)
- KRT71 (keratin 71)
- KRT74 (keratin 74)
- LIPH (lipase H)
- LMBR1 (limb development membrane protein 1)
- LPAR6 (lysophosphatidic acid receptor 6)
- RB1 (RB transcriptional corepressor 1)

Set: HYPOTRICHOSIS
